xenobiotic detoxification by transmembrane export across the plasma membrane (GO:1990961)
Mus musculus, miEAA, GO Annotations indirect mature

microRNAs (10):
mmu-miR-10a-5p, mmu-miR-10b-5p, mmu-miR-19b-3p, mmu-miR-301b-3p, mmu-miR-30a-5p, mmu-miR-339-5p, mmu-miR-431-5p, mmu-miR-466i-3p, mmu-miR-669e-5p, mmu-miR-706
